# fungal-type vacuole membrane

Organism: Schizosaccharomyces pombe
Source: Gene Ontology annotations
Aspect: cellular component
Evidence codes: EXP inferred from experiment; HDA high-throughput direct assay; IBA biological aspect of ancestor; IC inferred by curator; IDA direct assay; IEA electronic annotation; ISO sequence orthology; ISS sequence or structural similarity; TAS traceable author statement

The lipid bilayer surrounding a vacuole, the shape of which correlates with cell cycle phase. The membrane separates its contents from the cytoplasm of the cell. An example of this structure is found in Saccharomyces cerevisiae.

Genes annotated directly (77):
- abc2 (ATP-binding cassette glutathione S-conjugate transporter Abc2): is active in, HDA PMID:16823372; IDA PMID:20937798; IBA | located in, IEA
- abc3 (multi drug resistance-associated protein abc3): is active in, IDA (existence overlaps cellular response to iron ion starvation) PMID:19915076; IDA PMID:28193844; IBA | located in, IEA
- ade3 (phosphoribosylformylglycinamidine synthase Ade3): is active in, EXP (existence overlaps cellular response to amino acid starvation) PMID:34805795
- akr1 (palmitoyltransferase Akr1): is active in, HDA PMID:16823372
- alg6 (glucosyltransferase Alg6): is active in, HDA PMID:16823372
- atg1 (autophagy serine/threonine protein kinase Atg1): is active in, IDA PMID:23950735
- atg11 (autophagy associated protein kinase regulator Atg11): is active in, IDA PMID:23950735
- atg1801 (WD repeat-containing protein Atg1801): is active in, IDA PMID:23950735; IBA
- atg22 (vacuolar amino acid transmembrane transporter Atg22): is active in, HDA PMID:16823372; IDA PMID:21307582; IBA
- atg8 (autophagy-associated protein Atg8): is active in, IDA PMID:30451685; IBA
- atg9 (autophagy-associated protein Atg9): is active in, IDA PMID:23950735
- avt3 (vacuolar amino acid transmembrane transporter Avt3): is active in, IDA PMID:26083598
- avt5 (vacuolar amino acid transmembrane transporter Avt5): is active in, IDA PMID:20388511; IBA
- bet1 (SNARE protein Bet1): is active in, HDA PMID:16823372
- bhd1 (folliculin bhd1): is active in, EXP (existence overlaps cellular response to amino acid starvation) PMID:34805795
- big1 (family protein BIG1): is active in, HDA PMID:16823372
- btn1 (battenin CLN3 family protein): is active in, IDA PMID:16291725
- bxi1 (BAX inhibitor family protein Bxi1): is active in, HDA PMID:16823372
- cki2 (serine/threonine protein kinase (CK1 family) Cki2): is active in, HDA PMID:16823372; IDA PMID:29742018
- ctr6 (Cu transporter Ctr6): is active in, IDA (existence overlaps cellular response to copper ion starvation) PMID:12244050; IDA (existence overlaps meiotic metaphase I) PMID:24569997; IDA (existence overlaps cellular response to copper ion starvation) PMID:24569997; IDA (existence overlaps cellular response to copper ion starvation) PMID:28572514; 1 more
- emp70 (EMP70 family endosomal transport protein Emp70): is active in, HDA PMID:16823372
- fnp1 (folliculin complex subunit fnp1): is active in, EXP (existence overlaps cellular response to amino acid starvation) PMID:34805795
- fnx1 (vacuolar amino acid transmembrane transporter Fnx1): is active in, IDA PMID:18503766; IBA
- fnx2 (vacuolar amino acid transmembrane transporter Fnx2): is active in, IDA PMID:18503766; IBA
- fsc1 (fasciclin domain protein Fsc1): is active in, HDA PMID:16823372; IDA PMID:23950735
- gtr1 (Gtr1/RagA G protein Gtr1): is active in, EXP PMID:22344254; IDA PMID:26689777; IDA PMID:27227887; IDA PMID:29199950; 1 more
- gtr2 (RagC/D GTPase Gtr2): is active in, EXP PMID:22344254; IDA PMID:26689777; IDA PMID:27227887; IDA PMID:29199950; 1 more
- hfl1 (transporter Hfl1): is active in, EXP PMID:30451685
- hmt1 (vacuolar phytochelatin and glutathione S-conjugate ABC family transmembrane transporter Hmt1): is active in, IDA PMID:1396551; IDA PMID:19054771; IDA PMID:7876244
- hse1 (ESCRT-0 subunit protein HSE1): is active in, IDA PMID:17951524
- iml1 (GATOR1-SEACIT GTPase activating complex subunit Iml1): is active in, IDA PMID:29199950
- itr1 (myo-inositol transmembrane transporter Itr1): is active in, HDA PMID:16823372
- lam1 (Ragulator-Rag complex subunit Lam1): is active in, IDA PMID:29199950
- lam2 (guanyl-nucleotide exchange factor Lam2): is active in, IDA PMID:29199950
- lam3 (Ragulator complex subunit Lam3): is active in, IDA PMID:29199950
- lam4 (Ragulator-Rag complex subunit Lam4): is active in, IDA PMID:29199950
- lcf2 (long-chain-fatty-acid-CoA ligase): is active in, HDA PMID:16823372
- lsb6 (1-phosphatidylinositol 4-kinase Lsb6): is active in, HDA PMID:16823372; IBA
- mip1 (WD repeat-containing protein): is active in, IDA PMID:22344254; IDA PMID:29199950
- mug86 (acetate transmembrane transporter): is active in, HDA PMID:16823372
- nrf1 (vacuolar transporter chaperone (VTC) complex, GTPase regulator subunit Nrf1): is active in, IDA PMID:10628977
- pcl1 (Fe(2+) transporter Pcl1): is active in, TAS PMID:28882432
- pep12 (SNARE Pep12): is active in, IDA PMID:21757403
- pfa5 (palmitoyltransferase Pfa5): is active in, HDA PMID:16823372
- pga3 (GPI-phospholipase A2 activity regulator): is active in, HDA PMID:16823372
- pmc1 (P2 type calcium transporting P-type ATPase Pmc1): is active in, IDA PMID:15470240
- psd3 (phosphatidylserine decarboxylase Psd3): is active in, ISS
- ptc4 (mitochondrial serine/threonine protein phosphatase PP2C catalytic subunit Ptc4): is active in, IDA PMID:10436019
- ptr2 (PTR family peptide transporter): is active in, EXP PMID:34805795
- reg1 (protein phosphatase regulatory subunit Reg1): is active in, HDA PMID:16823372
- sft2 (transport protein Sft2): is active in, HDA PMID:16823372
- SPOM_SPAC14C4.04 (uncharacterized protein): is active in, HDA PMID:16823372
- SPOM_SPAC14C4.07 (transporter): is active in, HDA PMID:16823372
- SPOM_SPAC2G11.09 (Ca(2+) transporter): is active in, HDA PMID:16823372
- SPOM_SPBC25B2.03 (zf-C3HC4 type zinc finger): is active in, HDA PMID:16823372
- SPOM_SPBC405.03C (transporter): is active in, HDA PMID:16823372
- SPOM_SPCC126.08C (lectin family glycoprotein receptor): is active in, HDA PMID:16823372
- SPOM_SPCC320.05 (sulphate transporter): is active in, HDA PMID:16823372
- SPOM_SPCC4B3.13 (MatE family transporter): is active in, HDA PMID:16823372
- SPOM_SPCC550.08 (N-acetyltransferase): is active in, HDA PMID:16823372
- sst4 (ESCRT 0 complex subunit sst4): is active in, IDA PMID:17951524
- stm1 (G-protein-coupled receptor Stm1): is active in, IBA | located in, IDA PMID:33189720
- str2 (siderophore-Fe(3+) transporter Str2): is active in, HDA PMID:16823372
- sut1 (plasma membrane sucrose/maltose:proton symporter Sut1): is active in, HDA PMID:16823372
- vac8 (protein Vac8): is active in, HDA PMID:16823372; IBA
- vam6 (guanyl-nucleotide exchange factor Vam6): is active in, IDA PMID:22344254; IBA
- vba2 (vacuolar amino acid uptake transporter): is active in, IDA PMID:20944394; IBA | located in, IEA
- vma4 (V-type ATPase V1 subunit E): is active in, HDA PMID:16823372
- vma8 (V-type ATPase V1 subunit D): is active in, HDA PMID:16823372; IBA
- vps55 (protein Vps55): is active in, HDA PMID:16823372
- vps68 (sorting protein Vps68): is active in, HDA PMID:16823372; IBA
- vsb1 (sulfate transporter): is active in, IBA | located in, IDA PMID:35289847; IEA
- vsl1 (SNARE protein Vam7): is active in, IDA PMID:25378562 | located in, IEA
- wat1 (TOR complex subunit Wat1): is active in, IDA PMID:22344254
- ypt7 (GTPase Ypt7): is active in, IDA PMID:16357443; EXP (existence overlaps cellular response to amino acid starvation) PMID:34805795; IBA | located in, IEA
- ypt71 (GTPase Ypt71): is active in, IDA PMID:19453973; EXP (existence overlaps cellular response to amino acid starvation) PMID:34805795; IBA | located in, IEA
- zhf1 (ER zinc importer, CDF family, Zhf1): is active in, IDA PMID:22806344

Genes annotated directly: is active in, ISO (14):
- atg14 (protein Atg14)
- SPOM_SPBC409.18 (phosphatidic acid phosphatase)
- fig4 (inositol polyphosphate phosphatase)
- sea3 (SEA complex subunit Sea3)
- vps38 (phophatidylinositol 3-kinase complex subunit Vps38)
- vma9 (V-type ATPase V0 subunit e)
- erm2 (aminopeptidase)
- vps60 (sorting protein Vps60)
- vps11 (HOPs complex subunit Pep5/Vps11)
- pfa3 (palmitoyltransferase Pfa3)
- SPOM_SPBC713.07C (polyphosphatase)
- vma7 (V-type ATPase V1 subunit F)
- SPOM_SPAC23C11.06C (hydrolase)
- dpp1 (dipeptidyl peptidase)

Genes annotated directly: is active in, IBA (18):
aut12 ams1 vma1 fab1 vph1 vma13 vac14 vps16 mnr2 vma6 SPOM_SPAC15A10.06 zip2 vtc2 SPOM_SPBC409.08 vtc4 pho8 vcx1 atg1802

Genes annotated directly: is active in, IC (5):
- tre1 (Transferrin receptor-like protease Tre1)
- vac7 (protein vac7)
- vma11 (V-type ATPase V0 proteolipid subunit vma11)
- vma16 (V-type ATPase V0 subunit c'')
- vma3 (V-type ATPase V0 subunit c (proteolipid subunit))

Shown not to apply (1):
- zhf1 : is active in, IDA PMID:18637840

Identifier: GO:0000329
Synonyms: membrane of vacuole with cell cycle-correlated morphology
Parent terms: is a lytic vacuole membrane; part of fungal-type vacuole
